Gene group: INO80 complex (INO80)
Species: Homo sapiens
Database: HGNC gene groups
Description: ATP-dependent nucleosome remodeling complex which slides mononucleosomes to a central position on a DNA template while tightly organizing nucleosomes within arrays. Functions in maintaining genome stability and removes H2AZ from nucleosomes. May play a largely repressive role in gene transcription, blocking H3K79 methylation and restricting transcription to gene units in euchromatin and away from silent regions, such as heterochromatin. Activates the expression of pluripotency factors by facilitating the recruitment of Mediator and Pol II at their promoters. Required for fork maintenance and progression in stalled replication forks. It is recruited to DNA damage sites and the ACTR8 subunit is required for this recruitment. References: PMID:16230350.
Identifier: HGNC group 595
Parent terms: subgroup of ATP-dependent chromatin remodeling complexes

Members (15):
- NFRKB (nuclear factor related to kappaB binding protein)
- TFPT (TCF3 fusion partner)
- MCRS1 (microspherule protein 1)
- INO80B (INO80 complex subunit B)
- RUVBL2 (RuvB like AAA ATPase 2)
- INO80 (INO80 complex ATPase subunit)
- ACTL6A (actin like 6A)
- ACTR8 (actin related protein 8)
- INO80E (INO80 complex subunit E)
- YY1 (YY1 transcription factor)
- INO80D (INO80 complex subunit D)
- INO80C (INO80 complex subunit C)
- ACTR5 (actin related protein 5)
- UCHL5 (ubiquitin C-terminal hydrolase L5)
- RUVBL1 (RuvB like AAA ATPase 1)
